Organism: Homo sapiens
Source: Harmonizome dataset Pathway Commons Protein-Protein Interactions
Set type: interacting protein
Association: protein-protein associations from low-throughput or high-throughput protein-protein interaction data
Measurement: association by data aggregation

Genes (25):
KPNA2, HLA-DRB4, DCTN4, HLA-DRB1, DCTN1, HLA-DPA1, RAB7A, HLA-DQB1, HLA-DQB2, DCTN6, RAB34, RAB7B, DCTN2, HLA-DQA1, HLA-DQA2, HLA-DRB3, HLA-DRB5, DCTN5, LDB2, RCHY1, SNF8, HLA-DPB1, DCTN3, VPS36, HLA-DRA

Set: RILP
Rab interacting lysosomal protein. This gene encodes a lysosomal protein that interacts with RAB7, a small GTPase that controls transport to endocytic degradative compartments. Studies using mutant forms of the two proteins suggest that this protein represents a downstream effector for RAB7, and both proteins act together in the regulation of late endocytic traffic. A unique region of this protein has also been shown to be involved in the regulation of lysosomal morphology. [provided by RefSeq, Sep 2011] (NCBI Entrez Gene Database, 83547)
Link: http://www.ncbi.nlm.nih.gov/gene/83547
